Compound: flurbiprofen
Species: Homo sapiens
Database: DrugCentral

Targets (5):
- AKR1C2 (aldo-keto reductase family 1 member C2): pIC50 4.49; enzyme
- PTGS1 (prostaglandin-endoperoxide synthase 1): inhibitor; mechanism of action; pIC50 8.74; enzyme
- FABP2 (fatty acid binding protein 2): pKi 4.59; cytosolic other
- AKR1C3 (aldo-keto reductase family 1 member C3): pIC50 5.81; enzyme
- PTGS2 (prostaglandin-endoperoxide synthase 2): inhibitor; mechanism of action; pIC50 8.39; enzyme
